Organism: Xenopus laevis
Source: Alliance of Genome Resources disease annotations
Evidence codes: IEA electronic annotation

Associated genes (1):
- obsl1.L (obscurin like cytoskeletal adaptor 1 L homeolog): implicated via orthology, IEA based on OBSL1 (Hsa)

Disease: 3-M syndrome
A syndrome characterized by dwarfism, facial dysmorphia and skeletal abnormalities.
Identifier: DOID:0060241
Synonyms: 3M syndrome; dolichospondylic dysplasia; Gloomy Face Syndrome; Le Merrer syndrome; Miller-McKusick-Malvaux syndrome; Miller-McKusick-Malvaux-Syndrome (3M Syndrome)
Parent terms: is a autosomal recessive disease; is a syndrome; is a Muscle Hypotonia; is a Dwarfism
